Compound: H-9 DIHYDROCHLORIDE
Species: Homo sapiens
Database: Probes & Drugs

Targets (27):
- CAMK2N2 (calcium/calmodulin dependent protein kinase II inhibitor 2): biochemical pActivity 4.24
- CYP2D6 (cytochrome P450 family 2 subfamily D member 6 (gene/pseudogene)): biochemical pActivity 4.85
- CYP3A4 (cytochrome P450 family 3 subfamily A member 4): biochemical pActivity 4.55
- HIF1A (hypoxia inducible factor 1 subunit alpha): biochemical pActivity 4.6
- KMT2A (lysine methyltransferase 2A): biochemical pActivity 5.2
- LMNA (lamin A/C): biochemical pActivity 5.12
- MEN1 (menin 1): biochemical pActivity 5.2
- NFKB1 (nuclear factor kappa B subunit 1): biochemical pActivity 6.6
- PFMRK: biochemical pActivity 6.16
- PRKACA (protein kinase cAMP-activated catalytic subunit alpha): biochemical pActivity 5.7
- PRKACB (protein kinase cAMP-activated catalytic subunit beta): biochemical pActivity 5.7
- PRKACG (protein kinase cAMP-activated catalytic subunit gamma): biochemical pActivity 5.7
- PRKAR1A (protein kinase cAMP-dependent type I regulatory subunit alpha): biochemical pActivity 5.44
- PRKCA (protein kinase C alpha): biochemical pActivity 5.16
- PRKCB (protein kinase C beta): biochemical pActivity 5.16
- PRKCD (protein kinase C delta): biochemical pActivity 5.16
- PRKCE (protein kinase C epsilon): biochemical pActivity 5.16
- PRKCG (protein kinase C gamma): biochemical pActivity 5.16
- PRKCH (protein kinase C eta): biochemical pActivity 5.16
- PRKCI (protein kinase C iota): biochemical pActivity 5.16
- PRKCQ (protein kinase C theta): biochemical pActivity 5.16
- PRKCZ (protein kinase C zeta): biochemical pActivity 5.16
- PRKD1 (protein kinase D1): biochemical pActivity 5.16
- PRKD3 (protein kinase D3): biochemical pActivity 5.16
- RORC (RAR related orphan receptor C): biochemical pActivity 4.65
- THPO (thrombopoietin): biochemical pActivity 4.9
- TP53 (tumor protein p53): biochemical pActivity 4.5
